Mesenchymal Stem cell:Anterior Cruciate Ligament
Homo sapiens, Enrichr library CellMarker Augmented 2021

Set type: marker genes of a cell type
Resource: http://biocc.hrbmu.edu.cn/CellMarker/

Genes (100):
- TAGLN (transgelin)
- TPM2 (tropomyosin 2)
- AXL (AXL receptor tyrosine kinase)
- CAV1 (caveolin 1)
- THBS2 (thrombospondin 2)
- CCL2 (C-C motif chemokine ligand 2)
- MMP14 (matrix metallopeptidase 14)
- MYOF (myoferlin)
- IGFBP7 (insulin like growth factor binding protein 7)
- TWIST2 (twist family bHLH transcription factor 2)
- EMP1 (epithelial membrane protein 1)
- MEDAG (mesenteric estrogen dependent adipogenesis)
- PDGFRB (platelet derived growth factor receptor beta)
- HTRA1 (HtrA serine peptidase 1)
- IGFBP3 (insulin like growth factor binding protein 3)
- LGALS1 (galectin 1)
- DCN (decorin)
- MYL9 (myosin light chain 9)
- ITGB1 (integrin subunit beta 1)
- POSTN (periostin)
- ENG (endoglin)
- CD44 (CD44 molecule (IN blood group))
- LOXL2 (lysyl oxidase like 2)
- MMP1 (matrix metallopeptidase 1)
- TGFB1I1 (transforming growth factor beta 1 induced transcript 1)
- CLMP (CXADR like cell adhesion molecule)
- COL1A2 (collagen type I alpha 2 chain)
- NT5E (5'-nucleotidase ecto)
- COL12A1 (collagen type XII alpha 1 chain)
- SSC5D (scavenger receptor cysteine rich family member with 5 domains)
- THY1 (Thy-1 cell surface antigen)
- EHD2 (EH domain containing 2)
- FSTL1 (follistatin like 1)
- MMP3 (matrix metallopeptidase 3)
- C1QTNF5 (C1q and TNF related 5)
- HEG1 (heart development protein with EGF like domains 1)
- COPZ2 (coat protein complex I subunit zeta 2)
- TGFBI (transforming growth factor beta induced)
- COL8A1 (collagen type VIII alpha 1 chain)
- ADAM12 (ADAM metallopeptidase domain 12)
- S100A6 (S100 calcium binding protein A6)
- PLAU (plasminogen activator, urokinase)
- PXDC1 (PX domain containing 1)
- ITGA5 (integrin subunit alpha 5)
- VEGFC (vascular endothelial growth factor C)
- PLAT (plasminogen activator, tissue type)
- TIMP2 (TIMP metallopeptidase inhibitor 2)
- EFEMP2 (EGF-like fibulin extracellular matrix protein 2)
- CYBRD1 (cytochrome b reductase 1)
- PDCD1LG2 (programmed cell death 1 ligand 2)
- COL4A1 (collagen type IV alpha 1 chain)
- TNC (tenascin C)
- FAM180A (family with sequence similarity 180 member A)
- IGFBP4 (insulin like growth factor binding protein 4)
- MMP2 (matrix metallopeptidase 2)
- C1R (complement C1r)
- FAP (fibroblast activation protein alpha)
- LTBP2 (latent transforming growth factor beta binding protein 2)
- LUM (lumican)
- COL6A2 (collagen type VI alpha 2 chain)
- COL3A1 (collagen type III alpha 1 chain)
- OLFML2B (olfactomedin like 2B)
- ITGBL1 (integrin subunit beta like 1)
- FN1 (fibronectin 1)
- LRRC15 (leucine rich repeat containing 15)
- COL1A1 (collagen type I alpha 1 chain)
- SERPINE1 (serpin family E member 1)
- COL6A3 (collagen type VI alpha 3 chain)
- APCDD1L (APC down-regulated 1 like)
- MRGPRF (MAS related GPR family member F)
- CTSB (cathepsin B)
- FBN1 (fibrillin 1)
- MMP19 (matrix metallopeptidase 19)
- ADGRL4 (adhesion G protein-coupled receptor L4)
- DAB2 (DAB adaptor protein 2)
- SRPX2 (sushi repeat containing protein X-linked 2)
- ECM1 (extracellular matrix protein 1)
- HRH1 (histamine receptor H1)
- OSMR (oncostatin M receptor)
- SPARC (secreted protein acidic and cysteine rich)
- TIMP1 (TIMP metallopeptidase inhibitor 1)
- LOX (lysyl oxidase)
- ISLR (immunoglobulin superfamily containing leucine rich repeat)
- SRPX (sushi repeat containing protein X-linked)
- INHBA (inhibin subunit beta A)
- COL5A2 (collagen type V alpha 2 chain)
- BGN (biglycan)
- MRC2 (mannose receptor C-type 2)
- ANXA2 (annexin A2)
- NNMT (nicotinamide N-methyltransferase)
- C1S (complement C1s)
- CRIM1 (cysteine rich transmembrane BMP regulator 1)
- CCDC80 (coiled-coil domain containing 80)
- IGFBP6 (insulin like growth factor binding protein 6)
- FAM114A1 (family with sequence similarity 114 member A1)
- ANXA1 (annexin A1)
- EMILIN1 (elastin microfibril interfacer 1)
- TM4SF1 (transmembrane 4 L six family member 1)
- THBS1 (thrombospondin 1)
- DKK3 (dickkopf Wnt signaling pathway inhibitor 3)
